NCI-H2052
Homo sapiens, Harmonizome dataset GDSC Cell Line Gene Expression Profiles

disease: mesothelioma (pleura primary) (Cell Line Ontology, CLO_0008042)

Set type: cell line
Association: gene-cell line associations by differential expression of gene across cell lines
Measurement: gene expression by microarray

High expression (169):
KCNAB1, FGF2, ACTR2, AOX1, ABI3BP, MAP4K3, SLC25A28, SULF1, RTN4, KRT33B, CXCL3, SLC9D1, ESM1, PAPPA, POLR3G, SNX19, SVEP1, NOTCH2NLA, PARVA, PSG4, BABAM2, PCID2, KRT34, KRT33A, FOLR3,
EXT1, PCYOX1, SCN8A, BDNF, IL6, PLAT, TMEM131, MTSS1, FST, IL7R, ACOT9, RRAS2, CPNE3, SLC4A1AP, UAP1, IL6ST, ADAMTS6, RIPK2, RPS6KA3, CDH13, MARCHF3, TVP23B, EIF5A2, ASAP1, PSG5,
TXNDC9, ZHX3, PTX3, ASPH, CDK17, CLIC4, ASAP2, DAB2, DRAM1, IL1B, ADARB1, GPR68, CDH4, LPXN, MCFD2, LXN, LOX, DENND5A, SNAPC1, LHFPL2, DRG2, ANTXR1, SLC13A3, CHMP3, PDE4DIP,
COL13A1, MATN2, UGCG, SERPINE1, IFNA13, ZFPL1, CFLAR, NEDD4, PSG6, SLC39A8, STOM, LRRC3, PSG7, TOMM34, ADORA2B, RAI14, EIF2S2, CUL4B, OXTR, SLC25A30, GPR176, SERPING1, PNPLA4, IL24, ECI2,
MMP1, PLAUR, DRP2, DNAJC3, SIRPB1, PSG9, THY1, SERPINB7, TREX2, HYI, TUBB6, PRNP, NAV3, ABCC9, GLRX, TNFAIP6, PSG3, SUCLG2, TRHR, PI3, YIPF4, EXT2, ZFPM2, CXCL1, ANOS1,
SERPINB2, FIG4, CXCL8, CDH10, APLP2, PAPSS2, FHL2, NPPB, AFAP1, DDB2, PSG2, ANXA2P1, EPAS1, CXCL2, CMKLR2, ADM, PPP4R4, PSG1, FADS3, TNIP3, CALM2, GPN1, TMPRSS15, NFE2L1, CRIM1,
AFF3, COLEC10, MSL3, CASP4, PHF20L1, SERPIND1, GBX2, FAM153A, TBC1D12, ACO1, IL12A, FGF5, ITIH1, CHRNB3, RCN1, MBNL2, G0S2, CRYBA4, ZIM2

Low expression (276):
STX6, TBCCD1, AKAP11, PIGC, CEP350, CDC73, MRPS14, GFOD2, TECR, NFX1, KAZALD1, DDX19A, CFAP44, KLHDC3, PMS2P3, CLDN15, CBX4, IVNS1ABP, TAF1C, NSUN5P2, UCHL5, TMEM80, MGC12488, EZH2, CACYBP,
E2F3, LUC7L2, RO60, RBM15, MKRN1, GLRX2, DHTKD1, MAPK13, CLN8, CCT6A, MYNN, PMS2P1, MCM7, SNRPA1, PHF7, RABGAP1L, FBXL18, PRDX6, TMF1, MAD2L1BP, SLC5A5, HDHD3, LSM5, TPR, NSUN5P1,
NUP43, NDUFB1, TFPT, ISG20L2, FIS1, AKR1A1, ABCF1, SERBP1, ZNF124, WNT6, U2AF2, TBCC, TOR1AIP1, ELF2, SMG7, RAD9A, BICRA, TOR1AIP2, DPM3, GATM, TNRC6B, SLC4A2, NUDT3, FASTKD4, NUP42,
CEP97, URB2, POLR1C, GMNN, DCAF11, IMP3, APOM, CDK13, MAP2K6, MEOX2, NDUFB2, ARR3, RING1, HUS1, MAZ, FBXO46, ATP5PF, MEPCE, CYP3A5, ZNF212, TOR3A, SMAD7, BANP, DXO, CNR1,
GSTA3, ALDH4A1, PLAA, FOLH1, BGLAP, KCNMB3, ALK, WARS2, RNF5, ANKS1A, DNAI2, TASP1, GPATCH4, PILRB, TOP3B, FABP3, KBTBD2, CSNK2B, GMIP, NSUN5, MRPL57, LSM2, METTL17, TIMM17B, HOXA7,
INTS7, KIAA0319L, FZD10, FKSG49, YY1AP1, PCGF3, POLQ, NF2, POM121L9P, ZZZ3, VPS52, TCTA, FBXL14, XIAP, B3GNT3, SAP130, NFATC2IP, INTS6, JTB, YIPF3, EEF1G, ARMC6, ZNF764, PKMYT1, SLC29A2,
APH1A, HOXD11, EIF2AK1, CDK5, PAXIP1, RAD51B, EPM2A, UBAP2L, HMBOX1, CHERP, MKKS, MTHFD1, CUTA, PRRG2, HCG18, BCL2L10, PSPH, SNX27, DMWD, ZNF410, USP8, PRUNE1, ICE2, TOX, PODXL2,
FAM20B, FBXO9, THAP11, RFC2, ZNF184, ATP5MF, ZNF276, DNTTIP2, MTPAP, ROM1, RPP21, GDAP2, ADGRG3, LRRC42, COQ3, SETD5, NDUFA5, LYPLA2, RNF31, TYW1, HILPDA, SAFB2, RBM48, SLC27A2, POLR2H,
TARDBP, AHCTF1, TAF11, ST6GALNAC5, ZNF107, TBX19, FANCC, RPA3, EGR1, EXTL3, MBTD1, HOOK2, RNF25, CPSF4, ZNF562, NUP188, NFKBIB, SLC17A7, METTL13, NELFE, SF3A1, DMAC2L, CLASP2, DLEU2, GPBP1L1,
PPP2R5D, ING3, IQCE, H3C10, USP21, SRA1, MRPL44, GTF2I, REPIN1, MRPS17, LMO2, ALKBH1, RARA, NUP153, HMGN3, SPON1, TARBP2, MCM10, SAFB, COG2, SNUPN, MASP2, ANP32A, DDX56, ATR,
CDK19, FZD3, AGL, POMT2, ERAL1, LSM1, TRIM33, PUS7, ANP32E, CENPI, USP1, RANBP9, PALB2, FLAD1, ACADM, ZXDC, ERF, TRIM24, CARD14, AIMP2, CEND1, H2BC8, ADAMTS9, PRKRIP1, NFYA,
ING2
